GO term: synaptic target recognition
Species: Caenorhabditis elegans
Database: Gene Ontology annotations
Description: The process in which a neuronal cell in a multicellular organism interprets signals produced by potential target cells, with which it may form synapses.
Identifier: GO:0008039
Synonyms: neuronal targeting
Parent terms: is a neuron recognition
Aspect: biological process
Evidence codes: IMP mutant phenotype

Genes annotated directly (3):
- syg-1 (Ig-like domain-containing protein;Synaptogenesis protein syg-1): involved in, IMP PMID:15035988
- syg-2 (Nephrin;Synaptogenesis protein syg-2): involved in, IMP PMID:15035988
- unc-4 (Homeobox protein unc-4): involved in, IMP PMID:1347150
